MAPK/ERK kinase kinase 2 (MAP3K2)
Therapeutic Target Database, clinical trial target

Gene: MAP3K2
Synonyms: Mitogen-activated protein kinase kinase kinase 2; MEKK2; MEKK 2; MEK kinase 2; MAPKKK2
Class: Kinase
EC number: EC 2.7.11.25
Function: Regulates the JNK and ERK5 pathways by phosphorylating and activating MAP2K5 and MAP2K7. Plays a role in caveolae kiss-and-run dynamics. Component of a protein kinase signal transduction cascade.

Drugs by highest clinical status
Investigative: LLZ16407 (inhibitor); Ro092210 (inhibitor); U0126 (inhibitor); URMC-099 (inhibitor); CI-1040 (inhibitor)
